PMC6524193 F5
Homo sapiens, Enrichr library PFOCR Pathways 2023

Study: PMC6524193
Set type: genes read from a pathway figure of a published paper
Resource: https://pfocr.wikipathways.org/

Genes (24):
- ADAMTSL4 (ADAMTS like 4)
- ADPGK (ADP dependent glucokinase)
- B4GALT1 (beta-1,4-galactosyltransferase 1)
- CIMAP2 (ciliary microtubule associated protein 2)
- COA1 (cytochrome c oxidase assembly factor 1)
- CUL1 (cullin 1)
- DCAKD (dephospho-CoA kinase domain containing)
- ELOC (elongin C)
- ENO3 (enolase 3)
- FUS (FUS DNA/RNA binding protein)
- GCNT1 (glucosaminyl (N-acetyl) transferase 1)
- H2-M3
- HLA-G (major histocompatibility complex, class I, G)
- HPS3 (HPS3 biogenesis of lysosomal organelles complex 2 subunit 1)
- MAPK9 (mitogen-activated protein kinase 9)
- MRAS (muscle RAS oncogene homolog)
- MUC3B (mucin 3B, cell surface associated)
- MUC6 (mucin 6, oligomeric mucus/gel-forming (gene/pseudogene))
- NOTCH2 (notch receptor 2)
- PPARD (peroxisome proliferator activated receptor delta)
- SLC35H1 (solute carrier family 35 member H1)
- SMAD3 (SMAD family member 3)
- ST3GAL1 (ST3 beta-galactoside alpha-2,3-sialyltransferase 1)
- TAFAZZIN (tafazzin, phospholipid-lysophospholipid transacylase)
